Organism: Mus musculus
Source: TFLink, small-scale evidence

Targets (4):
- Ccnd2 (cyclin D2): inferred by curator [TRRUST]; PMID 29087512, 9339900
- Dspp (dentin sialophosphoprotein): inferred by curator [TRRUST]; PMID 20843790, 29087512
- H2-Ab1 (histocompatibility 2, class II antigen A, beta 1): inferred by curator [TRRUST]; PMID 7592651, 29087512; chromatin immunoprecipitation assay, inferred by curator [GTRD, TRRUST]; PMID 7592651, 29087512, 27924024
- Srebf1 (sterol regulatory element binding transcription factor 1): chromatin immunoprecipitation assay, inferred by curator [GTRD, TRRUST]; PMID 29087512, 27924024, 10918064

Transcription factor: Nfyb (nuclear transcription factor-Y beta)
